# hsa-miR-4722-3p

Organism: Homo sapiens
Source: Harmonizome dataset TargetScan Predicted Conserved microRNA Targets
Set type: microRNA
Association: target gene-microRNA associations predicted using conserved miRNA seed sequences
Measurement: association by computational motif search

Genes (314):
AHDC1, ITFG2, HSPA4, PTGFRN, TDRKH, SUPT3H, MFSD6, RNF125, RAD54L2, GALK2, PDIK1L, OXA1L, RNH1, PANK3, ANKMY2, BTG4, TRIT1, MAP2, CAPZA1, MSH3, LURAP1, SYPL2, SERPINH1, DCUN1D3, DCAF11,
PGS1, TATDN3, POFUT1, DCAF10, PRR15L, NRF1, MB21D2, ERAL1, HACD3, CDC23, BNC1, SAR1A, ERP44, DOK4, SLC25A30, NT5C2, DHX40, ADGRF4, PDRG1, CDH8, ESRRA, ISLR2, CALCR, HEPN1, ATG16L2,
PPTC7, EBF4, HNRNPA2B1, UNC5B, C1QTNF2, CHP1, DMRTA2, EPHA10, IDO2, MAP3K13, KAT6B, PICK1, SLC2A10, MXRA7, BCL11A, FAM78B, TFAP2E, DMD, LZTS3, RND3, ATXN7L3, ZFHX3, SRPK2, HSBP1, LIMS1,
TLCD2, ZNF792, PLEKHG7, MAN2A2, VGLL4, SLC17A4, PPP2R5B, TYRO3, GREM1, ZNF608, STX3, B4GALT7, CTNNA2, TBX15, SDK2, RNMT, KCNQ4, MED9, DISC1, ICE2, COBL, ARHGAP42, C15orf62, TRIB2, LRRC7,
QTMAN, DNM1L, PALM2AKAP2, DUSP7, NKPD1, GLCCI1, NCDN, GFOD1, ELAVL3, SV2A, SMG6, MICU1, GID4, FMR1, SMARCD2, SRFBP1, PKP1, NXPH3, WAPL, SYT6, HSDL1, SELENOT, PTCHD1, CTNS, MLEC,
TESMIN, PCARE, ATP6V1C1, UQCC1, LINC02898, ABI2, GPR156, PARVA, LRATD2, MCC, PRRT4, CALN1, GPSM3, NLGN1, EIF4E3, HRH3, ANTXR1, PHF21A, POU6F1, CD300LG, RGS6, ANK2, PLPPR5, FZD2, AGO1,
NOVA2, PALD1, NFASC, CBFA2T2, CDK18, DOK1, QKI, PHF21B, SLC9A1, BCL11B, KLF16, FAM163A, MPDU1, CHKB, DLGAP4, ST13, PMEPA1, RHOV, POC1A, KALRN, KIF26A, AIDA, POLR3H, GALNT6, ZNF579,
NSD2, ADCY9, ARK2C, PEX19, NIT1, DMWD, MTSS2, GAPVD1, TNRC6B, ERI3, B4GALNT1, HCFC1, NAV3, RIPOR1, TMEM185A, EIF4G1, HAO1, PHF24, ACVR2B, HNRNPA1, MKLN1, UNC13D, CHRM1, FOXD2, FGD1,
PCDH9, TMSB4Y, BRD2, MRC2, NPNT, MYO15A, WDTC1, SLC38A12, DEPP1, RNF111, DIXDC1, LRRC8A, PPP1R1B, PARP12, AP1S1, SCN4B, EFNB3, IRF1, RIMS3, PHLPP2, MTDH, TENM4, TNKS, RAB37, DGKG,
ORMDL3, DAB2IP, RNF8, PIK3IP1, GADD45G, GRID1, MAPK8IP1, ALDH7A1, AMER1, TUB, SOCS6, SNTB2, MEDAG, PDE1B, MGME1, KCNH1, GRAMD1A, ARL1, RAB15, SOS1, PTBP1, ANKRD52, CHAD, RGS3, SZRD1,
SAMD4B, PDE10A, JADE1, BCL2L1, INO80D, EPHA2, ZNF516, KIF1B, NKIRAS2, FRMPD4, TRAF1, GGA3, NALF2, FLJ45513, RBM3, TEX261, AGAP2, RBFOX2, ARC, TMEM127, PTTG1IP, B4GALT1, ADGRL1, TRPS1, AP3M1,
RASGRF1, BLOC1S6, PRICKLE2, DMBX1, TXLNA, MGLL, ZBTB7A, ALG9, CASK, ORC4, NEURL1B, SETBP1, SH3PXD2A, RIMKLA, SLC8A2, CPLX2, MAVS, PTGIS, LARP1, PPP1R16B, CHST3, TRAM2, AFF2, N4BP3, MPP2,
KLF13, PRELP, SV2B, ZKSCAN2, FMNL3, KCNAB2, TRABD2B, BSN, FBXO33, SRRM4, DLG2, GFRA1, INKA2, SIAH3

Link: http://www.targetscan.org/cgi-bin/targetscan/vert_70/targetscan.cgi?mirg=hsa-miR-4722-3p
